# interleukin6

Organism: Homo sapiens
Source: Harmonizome dataset GeneRIF Biological Term Annotations
Set type: biological term
Association: gene-biological term associations from literature-supported statements describing functions of genes
Measurement: association by literature curation

Genes (138):
ACAN, ADAM10, ADAM17, ADIPOQ, ADM, AKAP13, AKT1, ANO1, APCS, APOBEC3G, BMPR2, BSG, BTG2, CARD8, CCL2, CD34, CD44, CD80, CD86, CEBPB, CFTR, CHI3L1, CNR1, COL2A1, CRP,
CSF1R, CTNNB1, CXCL10, CXCL8, DIO2, DLK1, EDN1, EGF, EGFR, EPO, ERAP1, ESR1, FAS, FGF2, FGFR1, FGG, GAL, GREM1, HAMP, HGF, HIF1A, HNF1A, ICAM1, IFNG, IGF1,
IKBKB, IL10, IL11, IL12B, IL17A, IL1B, IL1RN, IL27, IL6, IL6R, IL6ST, INHBA, INS, IRS1, ITGAM, JUN, KAT2B, KITLG, LBP, LCK, LEP, LEPQTL1, LGALS3BP, LIPG, LMO4,
MAP2K2, MAP3K5, MAPK1, MAPK14, MAPK3, MCL1, MIR107, MIR10B, MIR21, MIR365A, MIR449A, MMP2, MMP3, MMP9, MT1A, MUC1, MUC2, NEWENTRY, NFE2L2, NFKB1, NOTCH1, NR1H3, NRAS, OPRM1, OSM,
PAEP, PARP1, PLAT, POU2F1, PPARA, PPARG, PRKN, PTGER2, PTGER3, PTGS2, PTPRC, RAF1, S100A7, SAA1, SAA2, SDC1, SELE, SELL, SELP, SERPINB2, SMAD3, SNAP23, SOCS3, SP1, SP3,
SPHK1, STAT3, TEC, TGFB1, TLR2, TLR4, TNF, TSHR, TWF1, VAMP3, VCAM1, VEGFA, ZMYM2
